# MP_INCREASED_URINE_CHLORIDE_ION_LEVEL

Organism: Mus musculus
Source: MSigDB 2026.2.Mm, Mammalian Phenotype Ontology

abnormally large amounts of chloride ion in the urine

Members (11):
Umod, Mmut, Cldn7, Slc5a2, Wnk4, Clcnkb, Cldn4, Tfcp2l1, Stub1, Kcnk5, Slc4a11

Exact source: MP:0011459
